FAM204A (Homo sapiens): relations recorded in curated interaction databases

FAM204A interacts with CCDC60 (IntAct/BioGRID) [PMID 28514442, 33961781]; COPG1 (BioGRID) [PMID 26472760]; CRCP (BioGRID) [PMID 33961781]; DNAJC15 (BioGRID) [PMID 33957083]; DNAJC8 (BioGRID) [PMID 33957083]; FAM177A1 (IntAct/BioGRID) [PMID 26186194, 28514442, 33961781]; FHL2 (IntAct/BioGRID) [PMID 32296183]; FXYD1 (IntAct/BioGRID) [PMID 28514442]; H2AJ (BioGRID) [PMID 33961781]; HAT1 (BioGRID) [PMID 26472760]; KDM1A (IntAct/BioGRID) [PMID 32296183]; KPNA2 (BioGRID) [PMID 26472760]; KPNA3 (BioGRID) [PMID 26472760]; KPNB1 (BioGRID) [PMID 26472760]; MYCN (BioGRID) [PMID 35013218]; NPEPPS (BioGRID) [PMID 26472760]; PLGRKT (BioGRID) [PMID 33961781]; S100A6 (BioGRID) [PMID 33961781]; SERF2 (BioGRID) [PMID 33961781]; SMYD1 (IntAct/BioGRID) [PMID 23455924, 32296183]; SPANXN2 (IntAct/BioGRID) [PMID 32296183]; ZRANB1 (BioGRID) [PMID 35944360].